Organism: Mus musculus
Source: Alliance of Genome Resources disease annotations
Evidence codes: IEA electronic annotation; TAS traceable author statement

Associated genes (67):
- Ngf (nerve growth factor): marker via orthology, IEA based on Ngf (Rno)
- Wdr36 (WD repeat domain 36): implicated via orthology, IEA based on WDR36 (Hsa)
- Hnf4a (hepatic nuclear factor 4, alpha): marker via orthology, IEA based on HNF4A (Hsa)
- Ace2 (angiotensin converting enzyme 2): implicated via orthology, IEA based on Ace2 (Rno)
- Ntrk1 (neurotrophic tyrosine kinase, receptor, type 1): marker via orthology, IEA based on Ntrk1 (Rno)
- Jun (Jun proto-oncogene, AP-1 transcription factor subunit): marker via orthology, IEA based on JUN (Hsa)
- Cfhr4 (complement factor H-related 4): marker via orthology, IEA based on CFH (Hsa)
- Foxc1 (forkhead box C1): implicated via orthology, IEA based on FOXC1 (Hsa)
- Muc5ac (mucin 5, subtypes A and C, tracheobronchial/gastric): marker via orthology, IEA based on MUC5AC (Hsa)
- Ptpn11 (protein tyrosine phosphatase, non-receptor type 11): implicated via orthology, IEA based on Ptpn11 (Rno) | marker via orthology, IEA based on PTPN11 (Hsa), Ptpn11 (Rno)
- Pbx1 (pre B cell leukemia homeobox 1): marker via orthology, IEA based on PBX1 (Hsa), Pbx1 (Rno)
- Gmds (GDP-mannose 4, 6-dehydratase): implicated via orthology, IEA based on gmds (Dre)
- Ccnd2 (cyclin D2): marker via orthology, IEA based on Ccnd2 (Rno)
- Hdac1 (histone deacetylase 1): marker via orthology, IEA based on HDAC1 (Hsa), Hdac1 (Rno)
- Optn (optineurin): implicated via orthology, IEA based on OPTN (Hsa)
- H2-Ab1 (histocompatibility 2, class II antigen A, beta 1): implicated via orthology, IEA based on HLA-DQB1 (Hsa)
- Txnip (thioredoxin interacting protein): marker via orthology, IEA based on Txnip (Rno)
- Atf2 (activating transcription factor 2): marker via orthology, IEA based on Atf2 (Rno)
- Apoa4 (apolipoprotein A-IV): marker via orthology, IEA based on APOA4 (Hsa)
- Bex3 (brain expressed X-linked 3): marker via orthology, IEA based on Bex3 (Rno)
- Mmp9 (matrix metallopeptidase 9): marker via orthology, IEA based on MMP9 (Hsa)
- Eef2 (eukaryotic translation elongation factor 2): implicated via orthology, IEA based on EEF2 (Hsa)
- Ngfr (nerve growth factor receptor (TNFR superfamily, member 16)): implicated via orthology, IEA based on Ngfr (Rno)
- Rftn1 (raftlin lipid raft linker 1): marker via orthology, IEA based on RFTN1 (Hsa), Rftn1 (Rno)
- Anxa3 (annexin A3): marker via orthology, IEA based on Anxa3 (Rno)
- Sncg (synuclein, gamma): marker via orthology, IEA based on SNCG (Hsa), Sncg (Rno)
- Mettl23 (methyltransferase like 23): implicated, TAS (Mettl23<em1Tiwata>) PMID:36099048; TAS (Mettl23<em2Tiwata>) PMID:36099048
- Becn1 (beclin 1, autophagy related): marker via orthology, IEA based on Becn1 (Rno)
- Fas (Fas cell surface death receptor): marker via orthology, IEA based on FAS (Hsa)
- Tnf (tumor necrosis factor): marker via orthology, IEA based on Tnf (Rno)
- H2-Eb1 (histocompatibility 2, class II antigen E beta): implicated via orthology, IEA based on HLA-DRB1 (Hsa)
- Foxd3 (forkhead box D3): marker via orthology, IEA based on FOXD3 (Hsa)
- Selenbp1 (selenium binding protein 1): marker via orthology, IEA based on SELENBP1 (Hsa)
- Lgr4 (leucine-rich repeat-containing G protein-coupled receptor 4): implicated, TAS (Lgr4<Gt(LST020)Byg>) PMID:18424556
- Bdnf (brain derived neurotrophic factor): marker via orthology, IEA based on Bdnf (Rno) | implicated via orthology, IEA based on BDNF (Hsa), Bdnf (Rno)
- Serpine1 (serine (or cysteine) peptidase inhibitor, clade E, member 1): marker via orthology, IEA based on SERPINE1 (Hsa)
- Ntrk2 (neurotrophic tyrosine kinase, receptor, type 2): implicated via orthology, IEA based on Ntrk2 (Rno)
- Ltbp2 (latent transforming growth factor beta binding protein 2): implicated via orthology, IEA based on LTBP2 (Hsa)
- Mas1 (MAS1 proto-oncogene, G protein-coupled receptor): implicated via orthology, IEA based on Mas1 (Rno)
- H2-Eb2 (histocompatibility 2, class II antigen E beta2): implicated via orthology, IEA based on HLA-DRB1 (Hsa)
- Nmnat3 (nicotinamide nucleotide adenylyltransferase 3): implicated via orthology, IEA based on Nmnat3 (Rno)
- Sqstm1 (sequestosome 1): marker via orthology, IEA based on Sqstm1 (Rno)
- Heph (hephaestin): marker via orthology, IEA based on HEPH (Hsa)
- Pitx2 (paired-like homeodomain transcription factor 2): implicated, TAS (Pitx2<egl1>)
- Cdkn1b (cyclin dependent kinase inhibitor 1B): marker via orthology, IEA based on Cdkn1b (Rno)
- Vegfa (vascular endothelial growth factor A): implicated via orthology, IEA based on Vegfa (Rno)
- Myoc (myocilin): implicated via orthology, IEA based on MYOC (Hsa)
- egl2: implicated, TAS (egl2)
- Bax (BCL2-associated X protein): marker via orthology, IEA based on Bax (Rno)
- Sh3pxd2b (SH3 and PX domains 2B): implicated, TAS (Sh3pxd2b<nee>) PMID:21282566
- Bad (BCL2-associated agonist of cell death): marker via orthology, IEA based on Bad (Rno)
- Id1 (inhibitor of DNA binding 1, HLH protein): marker via orthology, IEA based on ID1 (Hsa)
- Nefh (neurofilament, heavy polypeptide): marker via orthology, IEA based on Nefh (Rno)
- Ccr5 (C-C motif chemokine receptor 5): marker via orthology, IEA based on CCR5 (Hsa)
- Epo (erythropoietin): implicated via orthology, IEA based on EPO (Hsa) | marker via orthology, IEA based on EPO (Hsa), Epo (Rno)
- Bcl2 (B cell leukemia/lymphoma 2): marker via orthology, IEA based on Bcl2 (Rno)
- Cntf (ciliary neurotrophic factor): implicated via orthology, IEA based on Cntf (Rno); IEA based on CNTF (Hsa)
- Ago2 (argonaute RISC catalytic subunit 2): implicated via orthology, IEA based on AGO2 (Hsa)
- Lingo1 (leucine rich repeat and Ig domain containing 1): implicated via orthology, IEA based on LINGO1 (Hsa)
- Selenbp2 (selenium binding protein 2): marker via orthology, IEA based on SELENBP1 (Hsa)
- Gem (GTP binding protein overexpressed in skeletal muscle): marker via orthology, IEA based on Gem (Rno)
- Opa1 (OPA1, mitochondrial dynamin like GTPase): implicated via orthology, IEA based on OPA1 (Hsa)
- Txn1 (thioredoxin 1): marker via orthology, IEA based on Txn1 (Rno)
- Cfh (complement component factor h): marker via orthology, IEA based on CFH (Hsa)
- Epor (erythropoietin receptor): marker via orthology, IEA based on Epor (Rno)
- Map1lc3a (microtubule-associated protein 1 light chain 3 alpha): marker via orthology, IEA based on Map1lc3a (Rno)
- Ptgs1 (prostaglandin-endoperoxide synthase 1): marker via orthology, IEA based on PTGS1 (Hsa)

Further genes annotated to more specific terms (70):
- Il10 (interleukin 10)
- Cat (catalase)
- Nos3 (nitric oxide synthase 3, endothelial cell)
- Edn1 (endothelin 1)
- Slc4a4 (solute carrier family 4 (anion exchanger), member 4)
- Gpnmb (glycoprotein (transmembrane) nmb)
- Efemp1 (epidermal growth factor-containing fibulin-like extracellular matrix protein 1)
- Lyst (lysosomal trafficking regulator)
- Slc1a3 (solute carrier family 1 (glial high affinity glutamate transporter), member 3)
- Stra6 (stimulated by retinoic acid gene 6)
- Clu (clusterin)
- Myrf (myelin regulatory factor)
- Asb10 (ankyrin repeat and SOCS box-containing 10)
- Ogg1 (8-oxoguanine DNA-glycosylase 1)
- Gstm2 (glutathione S-transferase, mu 2)
- Acvr1 (activin A receptor, type 1)
- Apoc3 (apolipoprotein C-III)
- Eln (elastin)
- Cdk7 (cyclin dependent kinase 7)
- Col18a1 (collagen, type XVIII, alpha 1)
- Gstm3 (glutathione S-transferase, mu 3)
- Crp (C-reactive protein, pentraxin-related)
- Esr2 (estrogen receptor 2 (beta))
- Col6a3 (collagen, type VI, alpha 3)
- Glul (glutamate-ammonia ligase)
- Mmp1b (matrix metallopeptidase 1b (interstitial collagenase))
- Cdkn1a (cyclin dependent kinase inhibitor 1A)
- Ntm (neurotrimin)
- Sod1 (superoxide dismutase 1, soluble)
- Tyr (tyrosinase)
- Hspd1 (heat shock protein 1 (chaperonin))
- Il6 (interleukin 6)
- Mthfr (methylenetetrahydrofolate reductase)
- Meis2 (Meis homeobox 2)
- Fbn1 (fibrillin 1)
- Gucy1a1 (guanylate cyclase 1, soluble, alpha 1)
- Gstm6 (glutathione S-transferase, mu 6)
- Tfap2b (transcription factor AP-2 beta)
- Tbk1 (TANK-binding kinase 1)
- Cdkn2b (cyclin dependent kinase inhibitor 2B)
- Tlr4 (toll-like receptor 4)
- Sbf2 (SET binding factor 2)
- Apoe (apolipoprotein E)
- Tek (TEK receptor tyrosine kinase)
- Lamb2 (laminin, beta 2)
- Thbs1 (thrombospondin 1)
- Adrb1 (adrenergic receptor, beta 1)
- Cav1 (caveolin 1, caveolae protein)
- Pax6 (paired box 6)
- Sod2 (superoxide dismutase 2, mitochondrial)
- Anapc2 (anaphase promoting complex subunit 2)
- Il2 (interleukin 2)
- Gstm1 (glutathione S-transferase, mu 1)
- Loxl1 (lysyl oxidase-like 1)
- Hgf (hepatocyte growth factor)
- Gstt1 (glutathione S-transferase, theta 1)
- Mmp1a (matrix metallopeptidase 1a (interstitial collagenase))
- Tap1 (transporter 1, ATP-binding cassette, sub-family B (MDR/TAP))
- Cav2 (caveolin 2)
- Lrp2 (low density lipoprotein receptor-related protein 2)
- Ntf5 (neurotrophin 5)
- Afap1 (actin filament associated protein 1)
- Adipoq (adiponectin, C1Q and collagen domain containing)
- Prss56 (serine protease 56)
- Slc1a1 (solute carrier family 1 (neuronal/epithelial high affinity glutamate transporter, system Xag), member 1)
- Adrb2 (adrenergic receptor, beta 2)
- Pon1 (paraoxonase 1)
- Trp53 (transformation related protein 53)
- Cyp1b1 (cytochrome P450, family 1, subfamily b, polypeptide 1)
- Mbl2 (mannose-binding lectin (protein C) 2)

Disease: glaucoma
An eye disease that is characterized by an unstable or a sustained increase in the intraocular pressure which the eye cannot withstand without damage to its structure or impairment of its function.
Identifier: DOID:1686
Synonyms: glaucomas
Parent terms: is a eye disease; is a ocular hypertension
Child terms with annotated genes: primary congenital glaucoma (7); proximal renal tubular acidosis-ocular anomaly syndrome (1); Weill-Marchesani syndrome 2 (1); anterior segment dysgenesis 3 (1); anterior segment dysgenesis 4 (1); open-angle glaucoma (64); phacogenic glaucoma (21); angle-closure glaucoma (19); neovascular glaucoma (3); Early-Onset Glaucoma (1)
